Organism: Homo sapiens
Source: MSigDB 2026.2.Hs, GO biological process

Members (27):
- IL23R (interleukin 23 receptor)
- PRKCQ (protein kinase C theta)
- RFTN1 (raftlin, lipid raft linker 1)
- SLC7A5 (solute carrier family 7 member 5)
- NOD2 (nucleotide binding oligomerization domain containing 2)
- OPA1 (OPA1 mitochondrial dynamin like GTPase)
- IL2 (interleukin 2)
- SLAMF6 (SLAM family member 6)
- TGFB1 (transforming growth factor beta 1)
- IL12RB1 (interleukin 12 receptor subunit beta 1)
- ARID5A (AT-rich interaction domain 5A)
- IL18 (interleukin 18)
- SPHK1 (sphingosine kinase 1)
- CCL1 (C-C motif chemokine ligand 1)
- BTK (Bruton tyrosine kinase)
- IL15 (interleukin 15)
- ZBTB7B (zinc finger and BTB domain containing 7B)
- MYD88 (MYD88 innate immune signal transduction adaptor)
- IL23A (interleukin 23 subunit alpha)
- IL21 (interleukin 21)
- LY9 (lymphocyte antigen 9)
- NR1H4 (nuclear receptor subfamily 1 group H member 4)
- PHB1 (prohibitin 1)
- CARD9 (caspase recruitment domain family member 9)
- IL12B (interleukin 12B)
- OSM (oncostatin M)
- IL6 (interleukin 6)

Set: GOBP_POSITIVE_REGULATION_OF_INTERLEUKIN_17_PRODUCTION
positive regulation of interleukin-17 production
Exact source: GO:0032740
